Phenotype: abnormal pro-B cell morphology
Species: Mus musculus
Database: Mouse Genome Informatics, Mammalian Phenotype annotations of single-gene genotypes
Description: any structural anomaly of the progenitor cells of the B cell lineage, with some lineage specific activity such as early stages of recombination of B cell receptor genes, but are not yet fully committed to the B cell lineage until the expression of PAX5 occurs
Identifier: MP:0005432
Synonyms: abnormal B cell progenitor; abnormal progenitor B cell; pro-B cell abnormalities
Parent terms: is a abnormal B cell differentiation; is a abnormal hematopoietic precursor cell morphology
Child terms with annotated genes: abnormal early pro-B cell (1); abnormal late pro-B cell (6); increased pro-B cell number (37); decreased pro-B cell number (47); abnormal pro-B cell differentiation (3); abnormal pre-pro B cell morphology (6)

Genes whose perturbation gives this phenotype (3):
- Cd79b (CD79B antigen): Cd79b<tm1Mnz>/Cd79b<tm1Mnz> PMID:12165571
- Ern1 (endoplasmic reticulum to nucleus signalling 1): Ern1<tm1Rjk>/Ern1<tm1Rjk> PMID:15690081
- Serpini2 (serine (or cysteine) peptidase inhibitor, clade I, member 2): Serpini2<pq>/Serpini2<pq> PMID:16184191

Further genes annotated to more specific terms (75):
- Abl1 (Abl proto-oncogene 1, non-receptor tyrosine kinase)
- Arid3a (AT-rich interaction domain 3A)
- Arid5b (AT-rich interaction domain 5B)
- Atp11c (ATPase, class VI, type 11C)
- Bad (BCL2-associated agonist of cell death)
- Blnk (B cell linker)
- Btk (Bruton agammaglobulinemia tyrosine kinase)
- Ccr9 (C-C motif chemokine receptor 9)
- Cd72 (CD72 antigen)
- Cd79a (CD79A antigen (immunoglobulin-associated alpha))
- Cdh17 (cadherin 17)
- Cxcl12 (C-X-C motif chemokine ligand 12)
- Cxcr2 (C-X-C motif chemokine receptor 2)
- Cxcr4 (C-X-C motif chemokine receptor 4)
- Cyld (CYLD lysine 63 deubiquitinase)
- Dck (deoxycytidine kinase)
- Dclre1c (DNA cross-link repair 1C)
- Ebf1 (early B cell factor 1)
- Esr2 (estrogen receptor 2 (beta))
- Ets1 (Ets proto-oncogene 1, transcription factor)
- Fbxo7 (F-box protein 7)
- Fes (Fes proto-oncogene, tyrosine kinase)
- Flt3 (FMS-like tyrosine kinase 3)
- Flt3l (FMS-like tyrosine kinase 3 ligand)
- Fnip1 (folliculin interacting protein 1)
- Fzd9 (frizzled class receptor 9)
- Gon4l (gon-4 like)
- Hax1 (HCLS1 associated X-1)
- Htra2 (HtrA serine peptidase 2)
- Ifnb1 (interferon beta 1, fibroblast)
- Igh (immunoglobulin heavy chain complex)
- Igh-J (immunoglobulin heavy chain, joining region)
- Ighm (immunoglobulin heavy constant mu)
- Igll1 (immunoglobulin lambda-like polypeptide 1)
- Ikzf1 (IKAROS family zinc finger 1)
- Il2 (interleukin 2)
- Il6 (interleukin 6)
- Inpp5d (inositol polyphosphate-5-phosphatase D)
- Kat6a (K(lysine) acetyltransferase 6A)
- Kmt2a (lysine (K)-specific methyltransferase 2A)
- Kmt2e (lysine (K)-specific methyltransferase 2E)
- Lrrc8a (leucine rich repeat containing 8A VRAC subunit A)
- Lyl1 (lymphoblastomic leukemia 1)
- Mirc1
- Mirc11
- Mzb1 (marginal zone B and B1 cell-specific protein 1)
- Nfkbia (nuclear factor of kappa light polypeptide gene enhancer in B cells inhibitor, alpha)
- Nlk (nemo like kinase)
- Pax5 (paired box 5)
- Pclaf (PCNA clamp associated factor)
- Pgm3 (phosphoglucomutase 3)
- Pik3r1 (phosphoinositide-3-kinase regulatory subunit 1)
- Plcg2 (phospholipase C, gamma 2)
- Polg (polymerase (DNA directed), gamma)
- Rad50 (RAD50 double strand break repair protein)
- Rag1 (recombination activating 1)
- Rnf8 (ring finger protein 8)
- Runx1 (runt related transcription factor 1)
- Sh3bp2 (SH3-domain binding protein 2)
- Sox4 (SRY (sex determining region Y)-box 4)
- Spi1 (Spi-1 proto-oncogene)
- Syk (spleen tyrosine kinase)
- Tac4 (tachykinin 4)
- Tcf12 (transcription factor 12)
- Tcf3 (transcription factor 3)
- Tcf4 (transcription factor 4)
- Tet2 (tet methylcytosine dioxygenase 2)
- Tle4 (transducin-like enhancer of split 4)
- Tnfrsf11b (tumor necrosis factor receptor superfamily, member 11b (osteoprotegerin))
- Tnfsf11 (tumor necrosis factor (ligand) superfamily, member 11)
- Trp53 (transformation related protein 53)
- Tshr (thyroid stimulating hormone receptor)
- Twsg1 (twisted gastrulation BMP signaling modulator 1)
- Wbp1l (WW domain binding protein 1 like)
- Zbtb7a (zinc finger and BTB domain containing 7a)
